Organism: Sus scrofa
Source: Gene Ontology annotations
Aspect: biological process
Evidence codes: IBA biological aspect of ancestor; IEA electronic annotation

Genes annotated directly (1):
- KCNE4 (potassium voltage-gated channel subfamily E regulatory subunit 4): involved in, IBA

Genes annotated directly: involved in, IBA; IEA (5):
- CDK5RAP1 (CDK5 regulatory subunit associated protein 1)
- KCNE1 (potassium voltage-gated channel subfamily E regulatory subunit 1)
- KCNE2 (potassium voltage-gated channel subfamily E regulatory subunit 2)
- KCNE5 (potassium voltage-gated channel subfamily E regulatory subunit 5)
- SCN3B (sodium voltage-gated channel beta subunit 3)

Genes annotated directly: involved in, IEA (4):
- ANK2 (ankyrin 2)
- KCNH2 (potassium voltage-gated channel subfamily H member 2)
- KCNQ1 (potassium voltage-gated channel subfamily Q member 1)
- PKP2 (plakophilin 2)

Further genes annotated to more specific terms (2):
- KCNJ8 (potassium inwardly rectifying channel subfamily J member 8)
- SCN2B (sodium voltage-gated channel beta subunit 2)

GO term: ventricular cardiac muscle cell action potential
An action potential that occurs in a ventricular cardiac muscle cell.
Identifier: GO:0086005
Parent terms: is a cardiac muscle cell action potential involved in contraction
Child terms with annotated genes: membrane repolarization during ventricular cardiac muscle cell action potential (8)
